# polyol transmembrane transporter activity (GO:0015166)

Organism: Mus musculus
Source: miEAA, GO Annotations indirect mature

microRNAs (8):
mmu-miR-1298-5p, mmu-miR-136-5p, mmu-miR-181c-5p, mmu-miR-181b-5p, mmu-miR-3473c, mmu-miR-664-3p, mmu-miR-181d-5p, mmu-miR-181a-5p
